Transcription factor: ZNF75A (zinc finger protein 75A)
Species: Homo sapiens
Database: ChEA3 tissue library, breast
Content: genes co-expressed with the factor in samples of this tissue

Co-expressed genes (300):
CSKMT, RP11-777B9.5, XYLT2, C19orf48P, HINT3, RABGGTB, TAF1D, MTCO2P32, GNPTAB, CTC-422A18.2, RP11-478B11.2, RP11-155G14.5, EIF4A2, CCNL1, RPS2P45, SERAC1, GCM1, LRIG3, SYCP3, ACOX1, HES7, SNHG32, ZNF66, SUMO2P12, OR56B2,
TMEM107, CTC1, CDKL1, CD3G, RPS3AP46, GBP1P1, KB-1562D12.3, CELF5, LMO3, EMX2, RP11-292K15.1, ABC7-42418200C9.1, DNAJB5P1, RP11-846F4.10, RP11-680E19.2, NIFKP4, PPIL6, DCLRE1C, RP11-777F6.3, HMGN1P14, FBXO21, SACK1A, USF1, BMI1P1, RPL32P31,
TENM3, RP11-44N17.1, WDR74, CTD-2542C24.3, RP11-164C12.1, ADRB1, RPS15AP3, FCGR2A, MYO3B, SEC63P2, SLC25A48, HTATSF1P1, FBXL17, RP11-172F4.2, AC091493.1, BROX, TEX101, AC068044.1, SIAE, SUZ12P1, SCAND3, PIGX, ADCY9, RP11-629O19.1, CYCSP35,
CDC5L, RP11-46H11.2, AC008686.1, RP11-385M4.2, FAM231B, PNRC2P1, FAM76A, GFAP, NPM1P32, CACNA1A, H2BC26, PSMC1P5, BLTP3A, AL137164.1, AC005255.3, SNX18P14, PCBP2P3, SUMO2P6, RP11-507M3.1, AC010287.1, LLNLF-187D8.1, GLP2R, TTC14, AC011330.5, GPLD1,
RPSAP7, KLHDC1, TSPY18P, TSPY19P, USP9YP8, RP11-932O9.3, AC087651.1, IGHVIII-5-1, ABC12-47043100G14.2, AC005042.1, AC006499.9, AC007742.3, AC008622.1, AC008641.1, AC010518.2, AC011380.1, AC012363.1, AC016734.1, AC018902.1, AC022210.1, AC026449.1, AC055866.1, AC069499.1, AC073130.2, AC098784.1,
AC104581.1, AC105009.1, AL135842.1, AL138751.1, AL158839.1, AL356135.1, AP001888.1, CDY17P, CH17-184J24.2, CH17-184J24.3, CH17-184J24.4, CH17-220P3.1, CH17-220P3.2, CH17-220P3.3, CR759815.1, CR847794.1, GPM6BP1, GPM6BP2, GU182354.3, GU182358.3, HSFY6P, HSFY7P, HSFY8P, IGHD1-1, IGHD1-14,
IGHD1-20, IGHD1-26, IGHD1-7, IGHD1OR15-1A, IGHD1OR15-1B, IGHD2-21, IGHD2-8, IGHD4-11, IGHD4-17, IGHD4-23, IGHD4-4, IGHD4OR15-4A, IGHD4OR15-4B, IGHD5-12, IGHD5-18, IGHD5-24, IGHD5-5, IGHD5OR15-5A, IGHD5OR15-5B, IGHD6-13, IGHD6-19, IGHD6-25, IGHD6-6, IGHD7-27, IGHVII-15-1,
IGHVIII-22-2, MICG, NMTRS-TGA3-1, OFD1P13Y, RAB9AP2, RAB9AP5, RP1-66C13.2, RP11-145M9.2, RP11-157B13.10, RP11-324E6.8, RP11-467N20.8, RP5-1174J21.1, RP6-166C19.18, RP6-166C19.23, ELOCP10, ELOCP11, ELOCP15, ELOCP16, ELOCP26, ELOCP34, ELOCP4, ELOCP5, ELOCP8, TRBD1, TRDD1,
TRDD2, TRDD3, TRIM60P10Y, TRIM60P9Y, TSPY16P, USP9YP17, USP9YP23, USP9YP24, WI2-1043J20.1, ZNF736P12Y, ZNF736P2Y, RP11-147B8.3, AC010518.3, RP11-356K22.1, GU182339.6, RP11-395E19.5, BPY2DP, ZNF736P4Y, RP11-32B5.4, AC063956.1, AC063956.2, DLGAP5P1, RP11-1437A8.2, USP9YP22, USP9YP18,
CTD-3216D2.4, GU182353.5, AL162426.1, GU182339.12, GU182347.12, OR8I4P, RBMY2OP, RP11-541G7.4, RP11-19P22.3, RP6-166C19.12, RP6-166C19.13, RP6-166C19.15, RP6-166C19.19, RP6-166C19.21, RP11-483E23.12, RP11-536P16.11, RP11-657G5.2, RP11-344N17.13, TRBV22OR9-2, RP11-317O24.3, AC010086.5, AC126407.1, CDY15P, NOP56, CDY19P,
RP11-23E10.5, RP11-213L8.1, RP11-441G8.1, HPRT1P3, HSFY5P, RP11-108F14.1, AC079907.1, USP9YP30, TSPY21P, USP9YP33, RP11-105L10.1, NBPF2P, CTC-550B14.10, GPATCH2, RP1-37N7.7, AL049872.1, RP11-366N18.5, MTCYBP6, MIGA1, CTA-21C21.1, RP11-726G23.6, RP4-655C5.7, USP9YP12, IGHVIII-67-2, KRTAP9-10P,
SAR1B, USP9YP16, RP11-160K17.1, RP11-148O7.2, GU182343.5, ZNF638, MTND3P3, ELOCP12, ELOCP6, AL645922.1, CR753845.1, AC007322.3, AC007557.5, IGHV1OR16-2, RBMY2UP, TRIM60P5Y, CLTCL1, AC017019.1, LRRC37A, SENP5, USP9YP20, ENO1P1, RP11-490P13.2, RP11-31A23.1, DYNLT2B
